# ovarian surface epithelial cell line

Organism: Homo sapiens
Source: Harmonizome dataset TISSUES Text-mining Tissue Protein Expression Evidence Scores
Set type: tissue
Association: protein-tissue associations from automated text-mining of biomedical literature
Measurement: association by text-mining

Genes (175):
GPR150 QNG1 PRTFDC1 TMEM97 BRCA1 PRR15 TCEAL7 GBGT1 CDH1 HSD11B1 USP44 ZNF217 PLAGL1 RNPS1 TST FSHR RNF138 ESR1 GUCY1B1 AMER1 TGIF2 ANXA10 GNRHR TERT SNW1
BCL9 CLDN3 IL1A AMHR2 KLF8 LPAR2 SRPK1 PLXNA3 RGS6 TP53 HSD17B1P1 RGS10 OPCML ESR2 GNRH2 HOXA10 ITGA8 RGS19 HOXD9 CDH2 ZP2 TMC6 OGFR DLC1 ACVR1C
AKT1 HOXA9 PELP1 BACH2 RB1 CLDN1 CLEC11A CLDN7 NTM CASP3 HSD11B2 HOXA4 HOXD11 EEF1A2 NFYA PTEN HNF1B CHFR FST PTK6 CLDN4 KITLG INSIG1 LHCGR RAP1GAP
MED1 HSD3B2 NOTCH3 TWNK PTPN1 YAP1 SELENBP1 ELOVL6 PRSS8 ILK TGFB1 ZEB1 DSC2 CRABP1 SOX2 TNFRSF21 PTGS2 NOTCH4 NR5A1 NANOG ADD1 HSD3B1 HSD17B2 ABCC6 CYP11A1
NEO1 OCLN ZFYVE9 SEBOX PCNA CYP1B1 NAGA DAXX PCSK6 LIPG MMP2 RUNX1T1 NR3C1 STAR DAP DSC3 PCSK7 AKT3 ACVR2A TICAM2 NR2F2 CRABP2 DAZL PGR RGS4
PLAU KRT18 BAX RGS2 AURKA FGF7 SMAD4 SALL4 CLDN11 APPL1 AR PML XIAP CCND1 SFN HNF4A HRAS CDKN2A ID3 SMAD3 RASA1 LOX JAG2 L1CAM NMU
FBXO32 VASP HDAC1 IL13 NME1-NME2 DNMT1 CEACAM1 IL6R RBP1 PTAFR ATF3 NME2 EZH2 AKT2 CYP19A1 HSD17B6 RPS6 PIK3CA H3-7 H3-3B H3-3A HDAC9 FURIN FOXO1 SPP1
